# Spike

Organism: Homo sapiens
Source: Enrichr library Jensen TISSUES
Set type: genes or proteins expressed in a tissue or cell type
Resource: http://tissues.jensenlab.org/

Genes (86):
- SPG7 (SPG7 matrix AAA peptidase subunit, paraplegin)
- GJD2 (gap junction protein delta 2)
- CCK (cholecystokinin)
- HTR4 (5-hydroxytryptamine receptor 4)
- HTR3A (5-hydroxytryptamine receptor 3A)
- NFKBIZ (NFKB inhibitor zeta)
- TBC1D24 (TBC1 domain family member 24)
- CACNA1G (calcium voltage-gated channel subunit alpha1 G)
- AP5B1 (adaptor related protein complex 5 subunit beta 1)
- NPY (neuropeptide Y)
- GTPBP1 (GTP binding protein 1)
- TAC1 (tachykinin precursor 1)
- ITIH4 (inter-alpha-trypsin inhibitor heavy chain 4)
- PVALB (parvalbumin)
- MARCHF7 (membrane associated ring-CH-type finger 7)
- CALM1 (calmodulin 1)
- KCNC1 (potassium voltage-gated channel subfamily C member 1)
- KCNA2 (potassium voltage-gated channel subfamily A member 2)
- MYOM2 (myomesin 2)
- POMC (proopiomelanocortin)
- SCGB1D4 (secretoglobin family 1D member 4)
- KCNQ2 (potassium voltage-gated channel subfamily Q member 2)
- REG1A (regenerating family member 1 alpha)
- GP2 (glycoprotein 2)
- DPP4 (dipeptidyl peptidase 4)
- CSN3 (casein kappa)
- PACS2 (phosphofurin acidic cluster sorting protein 2)
- GRM1 (glutamate metabotropic receptor 1)
- SNN (stannin)
- SCN1A (sodium voltage-gated channel alpha subunit 1)
- KCNC4 (potassium voltage-gated channel subfamily C member 4)
- CD40LG (CD40 ligand)
- PUS7 (pseudouridine synthase 7)
- GABRG2 (gamma-aminobutyric acid type A receptor subunit gamma2)
- CALM3 (calmodulin 3)
- FURIN (furin, paired basic amino acid cleaving enzyme)
- ACE2 (angiotensin converting enzyme 2)
- CACNA1H (calcium voltage-gated channel subunit alpha1 H)
- MGAM (maltase-glucoamylase)
- CA1 (carbonic anhydrase 1)
- INS (insulin)
- ERF (ETS2 repressor factor)
- ITPR1 (inositol 1,4,5-trisphosphate receptor type 1)
- GRM5 (glutamate metabotropic receptor 5)
- KCNQ3 (potassium voltage-gated channel subfamily Q member 3)
- ELL (elongation factor for RNA polymerase II)
- KCNN3 (potassium calcium-activated channel subfamily N member 3)
- XK (X-linked Kx blood group antigen, Kell and VPS13A binding protein)
- KCNC3 (potassium voltage-gated channel subfamily C member 3)
- CD4 (CD4 molecule)
- TARBP2 (TARBP2 subunit of RISC loading complex)
- GYPE (glycophorin E (MNS blood group))
- EIF4G2 (eukaryotic translation initiation factor 4 gamma 2)
- KCND2 (potassium voltage-gated channel subfamily D member 2)
- ASZ1 (ankyrin repeat, SAM and basic leucine zipper domain containing 1)
- CACNA1A (calcium voltage-gated channel subunit alpha1 A)
- MED12 (mediator complex subunit 12)
- ADORA1 (adenosine A1 receptor)
- OXT (oxytocin/neurophysin I prepropeptide)
- CTNNBL1 (catenin beta like 1)
- GRIN2B (glutamate ionotropic receptor NMDA type subunit 2B)
- WDTC1 (WD and tetratricopeptide repeats 1)
- CD79A (CD79a molecule)
- SLC17A5 (solute carrier family 17 member 5)
- GAD1 (glutamate decarboxylase 1)
- CNR1 (cannabinoid receptor 1)
- MLST8 (MTOR associated protein MLST8)
- MIR155HG (MIR155 host gene)
- HCRT (hypocretin neuropeptide precursor)
- CALM2 (calmodulin 2)
- SCN8A (sodium voltage-gated channel alpha subunit 8)
- NOTCH1 (notch receptor 1)
- GRIN2A (glutamate ionotropic receptor NMDA type subunit 2A)
- NPS (neuropeptide S)
- MLN (motilin)
- CDSN (corneodesmosin)
- HTR1A (5-hydroxytryptamine receptor 1A)
- ERVW-1 (endogenous retrovirus group W member 1, envelope)
- PDE6B (phosphodiesterase 6B)
- SCN10A (sodium voltage-gated channel alpha subunit 10)
- CMAS (cytidine monophosphate N-acetylneuraminic acid synthetase)
- HTR7 (5-hydroxytryptamine receptor 7)
- KCNA1 (potassium voltage-gated channel subfamily A member 1)
- SST (somatostatin)
- CACNA1D (calcium voltage-gated channel subunit alpha1 D)
- CACNA1I (calcium voltage-gated channel subunit alpha1 I)
